Disease: aggressive periodontitis
Species: Homo sapiens
Database: Rat Genome Database disease ontology annotations
Description: A periodontitis that is characterized by rapid attachment loss and bone destruction in the presence of little local factors such as dental plaque and dental calculus resulting in inflammation and a loss of periodontium.
Identifier: DOID:1474
Synonyms: circumpubertal periodontitis; early-onset periodontitis; JP; JPD; Juvenile Periodontitis; PPP
Parent terms: is a periodontitis
Child terms with annotated genes: aggressive periodontitis 1 (1)
Evidence codes: EXP inferred from experiment; IAGP association of genotype and phenotype; IEP expression pattern; ISS sequence or structural similarity

Genes annotated directly (14):
- BRINP3 (BMP/retinoic acid inducible neural specific 3): IEP PMID:20383335
- CCL2 (C-C motif chemokine ligand 2): susceptibility, IAGP PMID:21264360
- CCR2 (C-C motif chemokine receptor 2): susceptibility, IAGP PMID:21264360
- COL1A1 (collagen type I alpha 1 chain): IAGP PMID:15081423
- CRP (C-reactive protein): IEP PMID:16013223
- CTSC (cathepsin C): EXP from CTD; IAGP from ClinVar PMID:10581027; IAGP from ClinVar PMID:10593994; 8 more
- GSTM1 (glutathione S-transferase mu 1): IAGP PMID:17524385
- GSTT1 (glutathione S-transferase theta 1): IAGP PMID:17524385
- IL10 (interleukin 10): IAGP PMID:28662328; IEP PMID:28868949
- IL1R2 (interleukin 1 receptor type 2): IAGP PMID:24818754; IEP PMID:18315432
- IL2 (interleukin 2): IEP PMID:21730256
- IL6 (interleukin 6): IAGP PMID:28662328
- POSTN (periostin): ISS from MouseDO
- PPIA (peptidylprolyl isomerase A): IEP PMID:27176139
